microRNA set: GO0035371 microtubule plus end
Species: Mus musculus
Database: miEAA, miRWalk GO mature

microRNAs (9):
mmu-miR-15a-5p mmu-miR-181a-5p mmu-miR-26a-5p mmu-miR-30e-5p mmu-miR-324-3p mmu-miR-340-5p mmu-miR-425-5p mmu-miR-758-3p mmu-miR-9-5p
